GO term: follicle-stimulating hormone receptor binding
Species: Mus musculus
Database: Gene Ontology annotations
Description: Binding to a follicle-stimulating hormone receptor.
Identifier: GO:0031762
Synonyms: follicle stimulating hormone receptor binding; FSH receptor binding
Parent terms: is a G protein-coupled receptor binding
Aspect: molecular function
Evidence codes: ISO sequence orthology

Genes annotated directly (3):
- Arrb2 (arrestin, beta 2): enables, ISO
- Arrb1 (arrestin, beta 1): enables, ISO
- Myh9 (myosin, heavy polypeptide 9, non-muscle): enables, ISO
